GO term: snRNA-activating protein complex
Species: Arabidopsis thaliana
Database: Gene Ontology annotations
Description: A protein complex that recognizes the proximal sequence element of RNA polymerase II and III snRNA promoters.
Identifier: GO:0019185
Synonyms: SNAPc
Parent terms: is a transcription regulator complex
Aspect: cellular component
Evidence codes: IBA biological aspect of ancestor

Genes annotated directly (2):
- MYB4R1 (myb domain protein 4r1): part of, IBA
- SRD2 (snRNA activating complex family protein): part of, IBA
